Organism: Homo sapiens
Source: ChEA3 tissue library, circulatory
Content: genes co-expressed with the factor in samples of this tissue

Co-expressed genes (300):
SMARCB1 MRPS2 SSRP1 PRELID1 ALYREF TRIM28 TRAP1 SNRPB PRPF19 ADISSP TUFM WDR5 RPS2 PAQR4 RALY BOP1 DDX54 ATXN7L2 GPRIN1 NUP85 DCTPP1 ACTR5 C19orf48P LIG1 SMYD5
PUF60 RPUSD1 YJU2 BCL2L12 SUV39H1 TOMM40 MRPL38 DPH2 ADRM1 WRAP53 ATAD3A PRPF6 RABL6 BRMS1 TELO2 INTS11 TEDC2 DYNC2I2 ACD DDX28 PAFAH1B3 H2AX NUDC GRK6 MRPL37
GPATCH3 PPP5C CDT1 NOC4L NELFB IDH3B SPOUT1 MCAT CHMP1A NCAPH2 RBM38 GOT2 TRAIP TCOF1 MYBL2 DNTTIP1 NABP2 E2F1 RNF126 ATAD3B TARBP2 POC1A RRP1 RNPS1 SMPD4
TRAF4 CCDC86 SAC3D1 MCM7 BYSL MRPL11 MRGBP MRPL28 IRAK1 PKMYT1 WRAP73 CDC20 FPGS ARF5 RNF220 U2AF2 VPS4A PFN1 SLC25A10 SRRT MRPS34 CFL1 MRM3 PPP1CA SAPCD2
PA2G4 CIAPIN1 CLUH TK1 PPP2R5D RITA1 MCM5 ECHS1 DDX56 NOP56 USP39 KATNB1 GEMIN4 CD320 UNG ADM5 CYC1 UBAC1 MAD2L2 VARS2 PLK1 MIIP MRPL12 UQCRC1 POLR2E
KPTN UCK1 RECQL4 TMEM52 GPKOW PSRC1 SARS2 UBE2S RAC3 CHTF18 AURKAIP1 CXXC1 F12 RBM42 NELFCD DISP3 SLC25A39 ATP6V0E2 TAF6L POLD1 HRAS RCE1 MRPS15 PIMREG KIF2C
THAP4 RPL8 UBE2J2 PHB1 RHOV ORC1 EFTUD2 GFER SNRPA HSPBP1 TUBG1 CMTM3 SMARCD1 PRR22 STRA13 GPR3 CDCA5 CCDC22 FBL C1orf159 H1-10 NOL12 UBE2C TUBB4B GAS2L1
PMF1 RANGAP1 HMG20B TMEM109 REEP4 CNTROB DUSP9 HMCES PCNA BRAT1 ZNF511 ENO1 RHEBL1 ATP5F1B TSEN54 TRIP13 DECR2 PQBP1 NSFL1C EXOSC10 ROPN1L EIF3C MRTO4 PES1 NRG2
PAXX FAHD2B EMC9 NOC2L MRPL49 CTU2 DEF8 RP11-501C14.7 RFC2 AURKB ZMYND19 DCTN2 UBTF DTYMK NSMF RCC1 TROAP GINS2 PDCD2L FANCA GRWD1 CDCA4 CCDC17 DKC1 CPSF4
AHCY CAMSAP3 C1QBP RRP9 SF3A1 DAZAP1 LAS1L PSMC3 DUS1L CDC45 DDX11 MTG1 EIF3B LSM2 ZNF593 NDUFS3 EMC8 NOP2 ERI3 CTNNBL1 TIGD3 CEP131 CLPTM1L LRFN1 POLD2
EIF6 MTMR8 ARHGAP33 XRCC6 ELAC2 RPUSD3 BSG SSNA1 NOB1 PRXL2B DDX39B AUP1 FRMD8 PCBD1 GPX4 FAM174C CDC42BPG CORT RANBP1 VARS1 PMPCA CCAR2 EDC4 GNB2 DHX34
ZNF408 ATP5MC1P4 SLX9 RTN4R RPS6KA1 HNRNPAB TONSL CDCA8 PRPF31 RASSF7 CCNO WASHC1 CCNE1 CDC25C STIP1 KIFC1 SAE1 KARS1 RP11-22B23.1 FO538757.1 KCTD14 COQ9 DNAAF5 MTFP1 SACK1D

Transcription factor: TEAD4 (TEA domain transcription factor 4)
